Disease: autoimmune hemolytic anemia
Species: Xenopus tropicalis
Database: Alliance of Genome Resources disease annotations
Description: A hemolytic anemia that is characterized by deficient red blood cells caused by auto-antibodies.
Identifier: DOID:718
Synonyms: acquired autoimmune hemolytic anemia; acquired idiopathic hemolytic anemia; AIHA; autoimmune haemolytic anaemia; autoimmune hemolytic anaemia; cold agglutinin Disease
Parent terms: is a autoimmune disease of blood; is a hemolytic anemia; is a primary immunodeficiency disease
Evidence codes: IEA electronic annotation

Associated genes (1):
- ctla4 (cytotoxic T-lymphocyte associated protein 4): implicated via orthology, IEA based on CTLA4 (Hsa)
